Organism: Caenorhabditis elegans
Source: Alliance of Genome Resources disease annotations
Evidence codes: IEA electronic annotation

Associated genes (5):
- C32D5.12 (3-beta hydroxysteroid dehydrogenase/isomerase domain-containing protein): marker via orthology, IEA based on Hsd3b1 (Rno)
- egl-4 (cGMP-dependent protein kinase;cGMP-dependent protein kinase egl-4): marker via orthology, IEA based on Prkg1 (Rno)
- npr-9 (Galanin-like G-protein coupled receptor npr-9): implicated via orthology, IEA based on KISS1R (Hsa)
- strl-1 (START domain-containing protein;Steroidogenic acute regulatory-like protein 1): marker via orthology, IEA based on Star (Rno)
- unc-42 (Homeobox protein unc-42): implicated via orthology, IEA based on PROP1 (Hsa)

Further genes annotated to more specific terms (72):
C01G5.5, C07D8.6, C56G3.2, chd-7, clpp-1, csb-1, cul-4, cyp-44A1, daf-12, dap-3, dhs-28, egl-15, egl-17, eif-2gamma, eral-1, exc-15, F53F1.2, F53H4.6, fezf-1, fshr-1, gei-1, gnrr-1, grd-1, grd-11, grd-2,
hars-1, hlh-15, hlh-2, hog-1, hst-6, ifa-1, ifa-3, ifb-2, ifc-1, kal-1, lars-2, lip-1, lmn-1, maoc-1, mrps-22, mua-6, ndnf-1, nhr-25, nhr-48, npp-5, nte-1, nte-2, qua-1, rab-18, rbg-1,
rbg-2, rha-2, rpc-1, scd-2, smp-1, sox-4, spr-2, sws-1, tbc-20, tkr-1, tkr-2, twnk-1, unc-55, wrt-1, wrt-4, wrt-6, wrt-7, wrt-8, xnp-1, Y110A7A.9, Y39G8B.1, ZC443.1

Disease: hypogonadism
A gonadal disease that is characterized by diminished functional activity of the gonads.
Identifier: DOID:1924
Synonyms: hypergonadotropic hypogonadism
Parent terms: is a gonadal disease
Child terms with annotated genes: Warburg micro syndrome (4); hypomyelinating leukodystrophy 7 (1); MEHMO syndrome (1); syndromic X-linked intellectual disability Cabezas type (1); X-linked intellectual disability-hypotonic facies syndrome-1 (1); hypogonadotropic hypogonadism (20); Boucher-Neuhauser syndrome (2); De Sanctis-Cacchione syndrome (2); gonadal dysgenesis (44); Martsolf Syndrome (1)
